# intersegmental vein

Organism: Danio rerio
Source: Alliance of Genome Resources curated wild-type expression
Aspect: zebrafish anatomy

Veins that connect the posterior cardinal vein and the dorsal longitudinal anastomotic vessel. They run along the vertical myotomal boundaries. They form from primary intersegmental vessels that are contacted by secondary angiogenic sprouts from the posterior cardinal vein and take on the characteristics of veins.  These eventually link with other secondary sprouts from the posterior cardinal vein to form the parachordal vessel.

Genes expressed here (5):
- crip2 (cysteine rich protein 2): (Hatching:Long-pec, RNA in situ) PMID:40074973
- eng (endoglin): (Larval:Protruding-mouth, RNA in situ) PMID:31064821
- hspg2 (heparan sulfate proteoglycan 2): (Larval:Day 5, RNA in situ) PMID:18426981
- klf2b (KLF transcription factor 2b): (Larval:Protruding-mouth, RNA in situ) PMID:26506092; (Hatching:Long-pec, RNA in situ) PMID:26506092
- mb (myoglobin): (Larval:Day 4, RNA in situ) PMID:19378255

Identifier: ZFA:0001057
Synonyms: ISV
Parent terms: is a vein; is a intersegmental vessel
